Set: optic cup morphogenesis involved in camera-type eye development (GO:0002072)
Species: Danio rerio
Database: FishEnrichr library GO Biological Process 2018
Set type: genes annotated to a Gene Ontology biological process

Genes (16):
foxc1a, lmx1ba, lmx1bb, phactr4a, phactr4b, pitx2, sfrp1a, sfrp5, smoc1, sox11a, sox11b, sox4a, sox4b, tln1, vax1, vax2
